GO term: erythropoietin receptor activity
Species: Bos taurus
Database: Gene Ontology annotations
Description: Combining with erythropoietin and transmitting the signal from one side of the membrane to the other to initiate a change in cell activity.
Identifier: GO:0004900
Parent terms: is a cytokine receptor activity
Aspect: molecular function
Evidence codes: IBA biological aspect of ancestor; IEA electronic annotation

Genes annotated directly (1):
- EPOR (erythropoietin receptor): enables, IBA; IEA
